Organism: Canis lupus familiaris
Source: Gene Ontology annotations
Aspect: biological process
Evidence codes: IBA biological aspect of ancestor; IEA electronic annotation

Genes annotated directly (3):
- KRT10 (keratin 10): involved in, IBA; IEA
- CASP3 (caspase 3): involved in, IBA; IEA
- TGM1 (transglutaminase 1): involved in, IBA; IEA

Genes annotated directly: involved in, IEA (19):
PNPLA1, ANXA1, ACER1, PLEC, UGCG, POU2F3, WNT5A, SLC39A2, CSTA, EPHA2, CLIC4, MAFB, TXNIP, MED1, SCEL, NFKBIZ, OPN3, WNT16, DSP

Further genes annotated to more specific terms (25):
KRT127, KRT81, KRT76, EXPH5, KRT75, KRT86, KRT78, PI3, KRT1, IFT22, KDF1, KRT88, KRT74, KRT2, KRT72, LOC100683250, KRT77, KRT83, KRT80, KRT73, KRT3, KRT84, KRT85, IFT27, KRT82

GO term: keratinocyte differentiation
The process in which a relatively unspecialized cell acquires specialized features of a keratinocyte.
Identifier: GO:0030216
Synonyms: keratinocyte cell differentiation
Parent terms: is a epidermal cell differentiation; part of skin development
Child terms with annotated genes: keratinocyte development (5); keratinization (23)
